sex differentiation
Canis lupus familiaris, Gene Ontology annotations

The establishment of the sex of an organism by physical differentiation.

Identifier: GO:0007548
Parent terms: is a developmental process involved in reproduction
Child terms with annotated genes: development of primary sexual characteristics (69); female sex differentiation (23); male sex differentiation (56); genitalia development (8)
Aspect: biological process
Evidence codes: IBA biological aspect of ancestor; IEA electronic annotation

Genes annotated directly (1):
- AMH (anti-Mullerian hormone): involved in, IEA

Genes annotated directly: involved in, IBA; IEA (6):
- DMRT2 (doublesex and mab-3 related transcription factor 2)
- DMRT3 (doublesex and mab-3 related transcription factor 3)
- DMRTB1 (DMRT like family B with proline rich C-terminal 1)
- DMRT1 (doublesex and mab-3 related transcription factor 1)
- DMRTA2 (DMRT like family A2)
- DMRTA1 (DMRT like family A1)

Further genes annotated to more specific terms (75):
A0A8I3N5M8 A0A8I3NGL4 A0A8I3QCN3 A0A8I3S364 A0A8I3S664 ACE ADAM18 ADAM1A ADAM2 ADAM20 ADAM21 ADAM29 AR BIK CBX2 CCDC182 CEBPB CHD7 COL9A3 CYP19A1 DNAAF11 EIF2B2 EIF2B5 FGF9 FSHB
FSHR GATA1 GATA3 GATA4 GATA6 GJA1 ING2 INHBA KIT KITLG LHB LHCGR LHFPL2 LHX1 LOC119869018 LOC119872887 LOC119876498 LOC119877581 LOC475575 LOC482849 LOC486076 LOC607729 LSM14B MIR455 NEUROG1
NIPBL NKX3-1 NPPC NPR2 NUP107 QSOX2 RAB13 RARA REN SALL1 SIX4 SLIT3 SOX9 SRD5A1 SRD5A2 STRA6 TFAP2C TGFB2 TIFAB UTF1 WNT2B WNT5A WT1 ZFP42 ZNF830
